Disease: Joubert Syndrome 27
Species: Rattus norvegicus
Database: Rat Genome Database disease ontology annotations
Description: A Joubert syndrome that has material basis in homozygous or compound heterozygous mutation in the B9D1 gene on chromosome 17p11.
Identifier: DOID:0110996
Synonyms: JBTS27
Parent terms: is a Joubert syndrome; is a intellectual disability
Evidence codes: ISO sequence orthology

Genes annotated directly (1):
- B9d1 (B9 domain containing 1): ISO from OMIM; ISO from ClinVar PMID:17576681
